Gene list: Potassium aggravated myotonia
Species: Homo sapiens
Database: Enrichr library Rare Diseases AutoRIF ARCHS4 Predictions
Set type: genes associated with a disease
Resource: https://amp.pharm.mssm.edu/geneshot/

Genes (200):
ABLIM2, ABRA, AC013461.1, ACHE, ACTA1, ACTN2, ACTN3, ADPRHL1, ADSS1, AGL, ALPK3, AMPD1, ANKRD2, ANKRD23, APOBEC2, ART1, ART3, ASB10, ASB11, ASB15, ASB2, ATP2A1, ATP2A2, BIN1, C10orf71,
CA3, CACNA1S, CACNA2D1, CACNB1, CACNG1, CALML6, CAND2, CASQ1, CAVIN4, CH17-472G23.4, CKM, CKMT2, CLIC5, CLTCL1, CMYA5, COQ8A, CORO6, COX6A2, CRAT, CSRP3, DCAF6, DES, DHRS7C, DUSP13B, DUSP26,
DUSP29, DYRK1B, ENO3, FBP2, FBXO40, FHL1, FHL3, FITM1, FXYD1, FYCO1, GAMT, GPD1L, GYS1, H6PD, HHATL, HJV, HRC, HSPB2-C11orf52, HSPB6, HSPB7, HSPB8, JPH1, JPH2, KBTBD12, KCNJ12,
KIF13A, KIF1C, KLHL31, KLHL38, KLHL40, KLHL41, LDB3, LDHD, LMOD2, LRRC14B, LRRC2, LRRC20, LRRC39, MAP4, MB, MFN2, MSS51, MUSTN1, MYADML2, MYBPC1, MYBPC2, MYF6, MYH1, MYH2, MYH7,
MYL1, MYL11, MYL3, MYLK2, MYO18A, MYO18B, MYOM1, MYOM2, MYOM3, MYOT, MYOZ1, MYOZ3, MYPN, NEB, NFE2L1, NRAP, NT5C1A, OBSCN, OGDH, OPTN, PACSIN3, PADI2, PDE4DIP, PDLIM3, PEBP4,
PERM1, PFKFB1, PFKM, PGAM2, PGM1, PHKA1, PLPP7, PPDPFL, PPP1R1A, PPP1R3A, PPP1R3C, PRKACA, PRKAG3, PROB1, PTP4A3, PYGM, RBM24, RP11-766F14.2, RP5-966M1.6, RPL3L, RPL7P3, RTN2, RYR1, SCN4A, SEMA6C,
SGCA, SGCG, SH3BGR, SHISA4, SLC25A4, SLN, SMCO1, SMPX, SMTNL1, SMTNL2, SMYD1, SNTA1, SPEG, SPTB, SRL, SRPK3, STAC3, STBD1, STYXL2, SVIL, SYNM, SYNPO, SYNPO2L, SYPL2, TACC2,
TCAP, TCEA3, TMEM38A, TMEM52, TMOD4, TNNC1, TNNC2, TNNI1, TNNI2, TNNT1, TNNT3, TPM2, TRDN, TRIM54, TRIM63, TTN, TXLNB, UCP3, UNC45B, USP13, VGLL2, XIRP2, YBX3, YIPF7, ZBTB47
